Structure: presumptive first segment of antenna
Species: Drosophila melanogaster
Database: Alliance of Genome Resources curated wild-type expression
Description: Region of the antennal disc that will develop into the first segment of antenna.
Identifier: FBbt:00110812
Parent terms: is a anlage; part of antennal disc

Genes expressed here (5):
- dsx (doublesex): (wandering third instar larval stage, in situ reporter) PMID:20454565
- hth (homothorax): (second instar larval stage, in situ reporter) PMID:28708823; (third instar larval stage, immunohistochemistry) PMID:20727877; 2 more
- disco (disconnected): (third instar larval stage, in situ reporter) PMID:19756755
- ds (dachsous): (third instar larval stage, RNA in situ) PMID:7601355
- rn (rotund): (third instar larval stage, in situ reporter)
